Fundus albipunctatus
Homo sapiens, Human Phenotype Ontology gene annotations

Widespread white lesions of uniform, small and round appearance.

Identifier: HP:0030642
Parent terms: is a Retinal flecks

Genes with this phenotype in their diseases (4):
- PRPH2 (peripherin 2): fundus albipunctatus (OMIM:136880)
- RDH5 (retinol dehydrogenase 5): fundus albipunctatus (OMIM:136880)
- RHO (rhodopsin): fundus albipunctatus (OMIM:136880)
- RLBP1 (retinaldehyde binding protein 1): fundus albipunctatus (OMIM:136880)
